Compound: PD230570
Species: Homo sapiens
Database: Probes & Drugs

Targets (5):
- RORC (RAR related orphan receptor C): biochemical pActivity 4.45
- KMT2A (lysine methyltransferase 2A): biochemical pActivity 4.55
- MAPT (microtubule associated protein tau): biochemical pActivity 4.7
- FBXO3 (F-box protein 3): biochemical pActivity 4.95
- MEN1 (menin 1): biochemical pActivity 4.55
